# POLR2A myocyte mm9

Organism: Mus musculus
Source: Enrichr library ENCODE TF ChIP-seq 2015
Set type: target genes near binding peaks of a transcription factor in ChIP experiments
Resource: http://genome.ucsc.edu/ENCODE/downloads.html

Genes (2000):
Tvp23a, Tmco1, Pms1, Tanc1, Armcx6, Ap5m1, A930016O22Rik, Slc46a3, Unc5b, Vbp1, Usp36, Plin2, P2ry2, Vegfc, Nol6, Katnal2, Trp53rkb, Ifitm2, Fnbp1l, Serpine1, Zfp426, Myzap, Gatb, Arsk, Zfp37,
Slc25a17, Zbtb45, Rad51ap1, Rilpl1, Rfx2, Cep85l, Akr1e1, Zfp850, Camkk1, Arl2, Kctd2, Akap11, Castor2, Nck1, Ngf, Snora3, Ipo9, Hexim2, Ifnar1, Gps2, Rhbdl3, Tma16, C2cd5, Selenos, Snap23,
Rock2, Mcoln1, Dpp3, Tiprl, Psmb1, Khdrbs1, Phip, Fzd6, Eif2ak1, Gm15787, Tmem158, Pgrmc1, Chmp2a, Zim1, Ruvbl1, Cdk19, Polrmt, Btbd8, Zfp397, Hdhd5, BC023829, Rbmx, Ttc17, Tmbim4, Ehd1,
Ubr1, Plk3, Rfc1, Rab18, Hapln4, Lpin1, Thop1, Yif1b, H2bc18, Zfp976, 4921536K21Rik, Ift38, Nubp2, Atp10d, Cnot1, Tubgcp4, Slc43a1, Scamp5, Paf1, Wdr31, Coq8a, A930015D03Rik, Ift22, Ecm1, B4galt5,
Commd5, Tbpl1, Asap2, C130083M11Rik, Mcrip2, Pex3, Stk32c, Hoxa13, Smg8, Tmem235, Appl2, Mylk, Usp20, 4930539J05Rik, Mmp28, H1f3, Mre11a, Acox3, Ccp110, Inka1, Coro7, Dnajc13, Srek1ip1, Stip1, Akirin1,
Katnip, Nrtn, Nde1, Idh2, Rpl38, Ppfia4, Fam98c, Zfp213, Ppwd1, Nsl1, Rab13, Efhd2, Nfrkb, Reep2, Mir499, Nusap1, Dis3l2, Nudt18, Rgs12, Smarcc2, Sergef, Parp10, Proser1, Faf1, Trim63,
Gm10785, Ireb2, Cdc42ep5, Plekho2, Pts, Ice2, Polr2e, Osr1, Rpl14, Nkrf, Lrrc58, Gtf2a1, Msto1, Ext1, Ints3, Ptbp3, Zdhhc20, Kcnj12, Pigc, Phf19, 4833417C18Rik, Tbc1d8, Ankrd13d, 2310034G01Rik, Tomm70a,
Tmem69, Bag2, Ntan1, Skic3, Hspg2, Thsd7a, Pfkp, Snx1, Ablim2, Fbl, Rtf1, Relb, Cst3, Rtn4ip1, Sh3bgr, H4c2, Zkscan14, Zmiz1, Zfp940, Clpp, Kat6a, Clmp, Tial1, Kif18b, Elp3,
Nufip1, Tnpo3, R3hcc1l, Septin11, Arpc3, Phyhd1, Hdac11, Wdr70, Klf11, Wwc2, Twf2, Atosb, BC029722, Ankrd17, Lypla2, Cln6, Taf8, Naa35, Gpn2, Pex2, Cct6b, Ppp2r5a, Mettl24, Utp11, Tulp3,
Fkbpl, Ctns, Mov10, Psmf1, Abcd2, Nrf1, Hdac8, Dmrt2, Yju2, Akap8l, Dph3, Smpdl3b, Ppargc1a, Zfp747, Ddx56, Tmem50a, Ccnd2, Wfs1, Gpatch11, Trim56, Sqor, Coq8b, BC030307, Aen, Hmgxb4,
Alas1, Rcbtb1, Brms1, Cachd1, Rft1, Ing5, Lin52, Agtrap, Zdhhc17, Zfp655, Scyl3, Det1, Kantr, Tubb4b, Ccs, Ak3, Mrpl1, Vps26c, Synpo2l, Cptp, Ets2, Srl, Scai, 4833420G17Rik, Lman2l,
Thoc7, Ints4, Khnyn, Top1, Serbp1, Lrrc59, Yrdc, Mib1, Ubash3b, Ucp2, Dtymk, Cep41, Kbtbd3, Dram2, Ndufs5, Fbxl8, Rps6ka4, Taf7, Steap1, Mcm5, Tmed4, Thra, Atp6v0a2, Bod1l, Chmp1a,
Clspn, Cebpz, Rhof, Dennd4a, Spry4, Pigt, Pdap1, Nktr, Bbs1, Med4, Dnajb9, Pnpla6, Zfp688, Armh1, Prpsap2, Tmem184c, Rpf1, Usp19, Bod1, Cab39l, Sumf1, Hyal1, Selenoh, Elk3, Nutf2,
Stard3nl, Fam13b, 8430423G03Rik, Lyar, Rpl39, Ptgs1, Becn1, Pdxk, BB557941, Pdia4, Mtx3, Adpgk, Tmem219, Chmp4b, Npc1, Zfp609, Gss, Samm50, Myo9a, Wdr18, Zcchc10, Rbm34, Mir145a, Uqcc6, Cd24a,
Gm10421, Zfp882, Cwc25, Macroh2a1, Abhd10, Incenp, Pfdn5, Uba3, Fam98a, Tgif2, Cdkn1b, Gpr19, Rmp24, Mtr, Magoh, Aff4, Tpk1, Arel1, Dclre1c, Syn1, Mlh3, Mcm10, Txndc17, Ece1, Myl6,
Hyal2, Zc2hc1a, Msx1, Slc29a2, Nop9, Lamtor3, Psmb6, Fam220a, Dusp1, Arhgap12, Gtf2e2, Fbxl16, Scly, Immp1l, Fbxw4, Hspbap1, Shfl, Rab10, Rrp15, Atp6v0e2, Dock1, Zmat3, Egln1, Ndufa8, Ost4,
Spata33, Abcc1, Psma5, Cdc5l, Zc3h15, Prdx2, Top1mt, Kat8, Ifi27, Tfip11, Itgb1bp2, Ythdc2, Als2cl, Vps37d, 5031434O11Rik, Tigar, Parp11, Cinp, Bin3, Ak8, Sh3pxd2b, Slc25a10, Lrp11, Tmem205, Pcif1,
Zmat2, C030006K11Rik, Slc35d2, Mat2a, Rad1, Bcl2l13, Yipf3, Asph, Marchf6, Tbc1d16, Fpgs, Smim11, Arhgap17, Slc25a25, Commd6, Plekho1, Met, Zdhhc18, Cnn2, Trir, 4930471M09Rik, Polr1c, Inpp1, Capn10, Mir688,
Snrpg, Sir2l1, Pgm5, Pnn, Gsap, Pitrm1, Zfp493, Kif16b, Cenpw, Hnrnph1, Tnfrsf23, Qars1, Prxl2b, Spag5, Brd2, Wdr48, Suco, Kif3b, Slc44a1, Smurf2, Hacd3, Zfp358, Ddb1, Aacs, Zbtb33,
Sarnp, Lrch1, Sapcd2, Dnm3, Gcc2, Pla2g12a, H1f2, Cd55, Zfp771, Rpl18a, Dmac2, Etohd2, Pdlim3, Gnasas1, Zc3h11a, Fam50a, Taf3, Atic, Tmem116, Ifrd2, Zfp184, Mipol1, Dolk, C030016D13Rik, Tmem39b,
Rab32, Smyd1, Zfp526, Rpp40, Prag1, Hspb1, Zeb1os1, Polg2, Zfp935, Fryl, Rere, Slc6a17, Tfr2, Cnep1r1, Zfp661, Sqstm1, Tsn, Polr3gl, Scamp1, Babam2, Bbln, Sos2, Zbtb6, 5430416N02Rik, Spdl1,
Chchd2l2, Cdk2ap2, Cs, Smg7, Lss, Elac2, Osbp2, Slc7a6os, Synj1, Nectin2, Spata6, Chic2, Cct8, Trappc10, Serf2, 4933408J17Rik, Mrm3, Eif3l, Skic8, Guf1, Wwp1, Washc5, Utp14a, Pim2, Bbs10,
Pet117, Acsl4, Sipa1, Ccdc59, Snx9, Snora31, Mysm1, Spop, Tsr3, Sgpl1, Naa16, Efl1, Atat1, Desi1, Nme6, Litaf, Adipor1, Med21, Yeats4, Ttc21b, Prps1l3, Tnfaip3, Mknk1, Tmed10, Nup54,
Aak1, Dbnl, Zfp551, Phb2, Lars2, Megf8, Sel1l, F11r, Leprotl1, Kiz, Ctu1, Hic2, Colec12, Poc5, Sat2, Setd3, Rbmx2, Pofut1, Tmem209, Zfp696, Kars1, Eme2, Pkp1, Cx3cl1, Sh3pxd2a,
Pqbp1, Pcyt2, Wdtc1, Ddx10, Yars1, F2r, Ccnl2, Evc, Fus, Sppl2b, Cbx6, Fam131b, Chmp1b, Smoc2, Coil, Plscr4, Glis3, Insl6, Hsf1, Tex26, D16Ertd472e, Ust, Nceh1, Lrriq3, Ets1,
Nelfa, Hsdl2, Polr3k, Acot11, Slc12a9, Dnajc25, Rpl36al, Zmym1, Ucp3, Acads, Rps20, Wdr6, Dnajc11, 6430548M08Rik, Paqr4, Ppa1, Bach1, Park7, Kbtbd12, Lyset, Tas1r1, Slc29a1, Iqcc, Amz2, Carnmt1,
1700028E10Rik, Pa2g4, Trim32, Wdr81, BC055324, Zfp958, Spg11, Il4i1b, Prr14l, Vps45, Ghdc, Rhod, Plgrkt, Ptcd2, Rbm20, Eif4e3, Bag1, U2af1l4, Synpo2, Mfap1a, Spidr, Cdkl3, Slc16a6, Ensa, Tbc1d23,
Zfp35, Zfp786, Scaper, Slc38a6, 1700003E16Rik, Mfsd1, Tmx1, Eif3m, Fosb, Cdca4, Ypel3, Pla2g2e, Ehd3, Capns1, Ahsa1, Lmf1, Arrb1, Smim8, Fhl2, Scp2, Hephl1, Snrnp70, Ccdc34, Cenpv, Csnk1g1,
Coa6, Cdc14a, Gpr157, Ntmt1, Zmynd19, Toe1, Zranb2, Abcf2, Vldlr, Zbtb40, Snrpc, Eno3, Zeb2os, Pcmtd2, Itpkc, Axl, Chst13, Arhgef18, Ankzf1, Itgb5, Ppm1e, Rfc3, Ubb, Pole4, Slc35e1,
Mrpl55, Vcl, Npnt, Rps6, Lrch2, Rab43, Pxdc1, Naxd, 9430083A17Rik, Septin5, Fzd9, Lmbr1, Pdpk1, 1110065P20Rik, Cdk5rap2, Tacc1, Tle2, Pgpep1, Pgpep1l, Nfatc2ip, Wdr45, Ydjc, Pask, Ksr1, Ern1,
Zfp108, Ddx51, Fggy, H4c6, Gli2, Mxra8, Gpt, Zfp120, Rp2, Kcnn4, Tbk1, Gm14379, Pacs2, Rab1b, Ccdc112, Mcm7, Spon2, Rrn3, Mir3081, Dazap1, Uck1, 1700088E04Rik, Tfb1m, Hid1, Gpat4,
Phf12, Atcayos, Ndufs6, Prkar2b, Ptrh1, Rab5if, Ddx31, Srp9, Pomp, Stxbp1, Ccnh, Homez, Mtmr1, Crtc1, Nqo1, Ring1, Tex9, Ccser2, Natd1, St3gal5, Stamos, Gm6793, Snora17, Rab4a, Gstm5,
Grtp1, Pex11g, Noxo1, Dscc1, Hs2st1, Wdr54, Apcdd1, Bud13, Ctr9, Tmub1, Col4a2, Mark3, Crlf3, Wdr90, Neo1, Uggt2, G6pc3, Dglucy, Dnajc9, Golga4, Anapc1, Steep1, Slx9, Ptpn23, Ccm2,
Mir3077, Mbnl3, Arl6, Serhl, Krit1, Opa3, Gnpda2, Znrf3, Mcm6, Rsf1, Abraxas1, Micall1, Rpl36, Myef2, Trim26, Lurap1l, Usp33, Vwa8, Zfp709, Copg2, Mrps12, Tmem119, Mfn2, Eml6, Rela,
Gsdmd, Dok4, Ccdc191, Gm5069, Zfp281, Coa4, Per3, Hdac10, 5031439G07Rik, Phrf1, Iqsec2, Nnt, Lipa, Layn, Zfp458, Cenatac, Rbm8a, Prodh, Lnx2, Ankhd1, 9930012K11Rik, Thoc1, Nt5e, E2f1, Sh3bgrl3,
Mcrip1, Upf1, Cnksr3, Ythdf1, Prmt2, Alg8, Coq9, Tsen15, Ago3, Pcsk7, Pikfyve, Marchf3, Ppp1r12c, Dmrta2, 2300009A05Rik, Traf5, Cep68, Mras, Peli3, Fam32a, Smad4, 1810055G02Rik, Ndufs3, Tmem260, Aars1,
Slc22a23, Fbf1, Clock, Tefm, Slc26a2, Zfp69, Fanci, Grpel2, Jrk, Rasa4, Zfr2, Mks1, Cpsf2, Nfil3, Nfyb, Ldaf1, Zfp607b, Mpp1, 9030612E09Rik, Herc1, Tent5c, Cmtr2, Zfp954, Slc26a6, Apoo-ps,
Tbc1d7, Vash2, Atp6v1h, Eno2, Hps4, Dusp14, Mgp, Mink1, Rgl1, Mzt1, Noazfp, Sf3a3, Ssr4, Fas, Ccndbp1, Exoc8, Pde5a, Dctn5, Triap1, Eldr, Irak2, Snx17, Fkbp9, Lsm5, Abca8b,
Rbfa, Arhgdig, Fancc, Ctsl, Rps6ka5, Bltp1, Kansl2, Haus4, Dffb, Il1rap, Exo5, Aplp2, Zmynd10, Marchf2, Cdk5rap3, Spin4, Tgs1, Adamts5, Spout1, Cav2, Cep63, Erbb2, Optn, Nicn1, Fstl3,
Eif4a3, Cacna1s, Pin1, Hdgfl2, Gdpd1, Nphp1, Hspa13, Nfkb1, Usp10, Copb2, Mycbp2, Gm773, Med23, Cep192, Nucb2, Haus5, Rnf225, Mrps17, Arhgef40, Ropn1l, Arl5a, Fads2, Rer1, Thg1l, Zfp599,
Vma22, Runx2, Araf, Pold1, Arap1, Abhd12, Aldh3a2, Ecd, Zfp595, Tnnt1, Gcn1, Zfp994, Rbm18, 2310009B15Rik, Zcwpw1, Nectin3, Atad3a, Hsd17b10, Sart3, Alg6, Fam78a, Brap, BC030336, Wsb2, Fam120a,
St3gal2, Sltm, Rps27rt, Ubap2l, 4930404I05Rik, Srsf9, Bloc1s3, Vax2, Rusc2, Thbs1, Trmt44, Cops9, Hnrnpul1, Chn2, Srpra, Snora61, Lima1, Med22, Pdia5, H2ac4, Kif15, 2310022A10Rik, Piezo1, Prr13, Fam91a1,
Casp8, Ift56, Tmem134, Klhl25, Acox1, Tsga10, Tmem65, Gtf2f2, Fbxo31, Lypla1, Atp13a3, Crip1, Parpbp, Dnm1, Psma2, Ndufaf5, Polr3b, Nt5c, Ntpcr, Gorasp1, Usp3, Pik3cb, Dnmbp, Ldhb, Adamts12,
H2ac8, Adarb1, Spag9, Agpat2, Wbp2, Trappc3, Bckdha, Nutf2-ps1, Rictor, Ap5z1, Palld, Cadm1, Map4k4, Tjp1, 2610005L07Rik, Mllt3, Zdhhc2, Accs, Mtrf1l, Tcea2, Ssbp3, Zfp512, Khsrp, Zfp148, Cdk18,
Ivd, Actr3b, Papss1, Tex2, Pheta1, Gas2l1, Snx7, Hspb8, Rprd1a, 2810001G20Rik, Gchfr, Psrc1, AY074887, Ubn1, Aldh7a1, Mir199a-2, Nr2f6, 2510009E07Rik, Syngr4, Gm16675, Ece2, Psen2, Col4a1, Togaram1, Ubiad1,
Rsrc2, Ccdc127, Vps28, Chchd5, Snurf, Grwd1, Cep20, 9430015G10Rik, Iars1, Mrpl19, Ube2d-ps, Adm, Rsu1, Tlcd3a, Smkr1-ps, Igsf3, Zfp7, Plk2, Gcfc2, Jpt2, Chst1, Atp8b3, Wipi2, Armc9, Mta3,
Xpo5, Tmem123, Ranbp2, Prc1, Hey1, Ufl1, Slc20a1, Mfsd8, Abcf1, Sdhaf4, Zfp235, Spg7, Eid1, Mettl16, Ccdc86, Hook3, Cep152, Mapk3, Ap3s2, Emc10, Eif2b2, Eef2kmt, Mboat7, Stmn2, Anapc11,
Rnf114, Atp6v1f, Snapc3, Npcd, Mllt11, Apobec3, Faap100, Zfp780b, Pcnx4, Hmgcl, Calm3, Nup37, E130308A19Rik, Marchf8, Wac, Rpl35, Csgalnact2, Tnrc6b, Slc25a27, Stx1a, Fkbp7, Mon1a, Kbtbd7, Stambp, Gpam,
Zfp647, G6pdx, Pml, Acy1, Fkbp1b, Bbs9, Arhgap44, Unc13a, Dipk1b, 4930579G24Rik, Klf7, Gtf2b, Zhx2, Pgd, Galnt4, Mrpl15, Slc25a26, Atg14, Orc4, Dync2i1, Arfgap2, Spata7, Mapk1ip1l, Eif2d, Swi5,
Ctsa, Armcx3, Ggt7, H2ac21, Pum1, Rgp1, Napg, Pelo, Iqck, Dennd6b, Hibch, Sema3b, Dbndd2, Cep250, Rc3h2, Derl1, Arhgef9, Enox1, Vps53, Dnaaf9, Ckm, Snx24, Blmh, Sco1, Lrwd1,
Epb41l4aos, Zbtb18, Nipsnap1, Hemk1, Clic3, Ppp2r5b, B4galt3, Rcan3, Ift70b, Lpp, Gja1, Lrif1, Gm10516, Recql4, Zfp94, Mmd, Camkk2, Exoc1, Gan, Eif2b5, Gm10941, Nxf1, Slc68a2, Stat1, Hadh,
Lrrc75a, Nedd4, Riok3, Dusp5, Pak1, Psph, Lmbr1l, Nrp2, Rwdd4a, Slc2a6, Lmln, Ccl2, Amacr, Plekhf1, Psmd2, Wdr76, Nbl1, Ttc1, Mrps18a, Glmn, Slc8b1, Dock4, Foxred2, Invs, Mapkapk5,
Actn2, Larp6, Haus7, Synrg, Cert1, Ppm1g, Mindy4, Uba6, 2810002D19Rik, Hebp1, B3galnt1, Mau2, Lmtk2, Man2b1, Gpx8, Tgm2, Dhx33, Lama1, Bcl9, Pawr, Herc6, Sema4b, Snora74a, Rpl3, S100a11,
Mettl14, Dhrs13, Qtrt1, Ptpdc1, Acsl1, Ralb, Fos, Mdm4, Ccdc74a, Isg20l2, Tubb2a, Rbbp7, 2310043L19Rik, Gsn, Gnaz, Ipo8, Rock1, Zfp78, Slc7a6, Trim3, Hdhd2, Gabarap, Mfsd2a, Sumo1, Rars2,
Mrpl52, Inka2, Cfap57, Man1b1, Fbxw2, Arl1, Srpk3, Ap3d1, Tyro3, Atg12, 1700007L15Rik, Itpr3, L2hgdh, Actc1, Zfp871, Ccl25, Serac1, Ppcs, Terf2ip, Mrps6, Dcaf1, Npm3, Trappc2, Taf1b, Itpr1,
Gtpbp10, Tubgcp6, Zfand2a, Gm14023, Mertk, Glb1, Nxf3, 6530402F18Rik, Ecsit, Sf3b6, Kif20a, Sap30l, Hps6, Nrn1l, Coprs, Ctu2, Rabggta, Mcm3, Npc2, Dhx34, Nhlrc1, Rasd1, Tmem177, Top3b, Adprh,
Tfcp2, Edrf1, Ncbp1, Pcbd2, Rplp2, Cenpc1, Ess2, Wdr35, Ankrd9, AI413582, Rbm25, 2810454H06Rik, Coq2, Slc5a3, Kif1c, Slc38a9, Slf1, Cyp20a1, Zdhhc21, Fbxo5, Get3, Spn, Tspan2, Tmed8, Fam110a,
Pacsin2, Mrpl16, Fundc2, Tut1, Gem, Zfyve16, Mnd1, Srebf1, Add1, Emd, Snord83b, Copz2, Fbxo25, Prorsd1, Mrpl53, Grn, Unc45a, Rbm17, Tgfb1i1, Ctxnd1, Asns, Pxk, Arc, Slc43a2, Snora44, Fn3k,
A330076H08Rik, Fam193b, Pakap, Ctxn1, Xkr5, Card19, Cplane2, Tedc2, Klhl7, Tbc1d10a, Eeig2, H2ac25, Cep350, Frs2, Rpl37, Ghr, Myd88, Cep131, Cenpp, Ss18, Dubr, Mboat1, Smarcd1, Cep89, Utp15,
Bcl2l2, Rpl5, Czib, Sdhaf3, Helb, Myom3, Pak3, Commd4, Exoc7, Abca5, Ube2l6, Fra10ac1, Scfd2, Dhrs1, Osbpl3, Ift81, Usp4, Ppm1m, Chfr, Zfp963, Rmc1, Dnal4, Snx8, Smyd2, Snapc5,
Sec16b, Cspg4, Rhbdl1, Cnot6l, Tom1l1, 4833418N02Rik, 4632427E13Rik, Rnf122, 1810009A15Rik, Rab3il1, Zfand1, Fubp1, Pdlim5, Orc3, Bloc1s6, Pign, Rasgef1b, Ube2j1, Pigx, Anxa1, Vaultrc5, Armcx4, Pttg1ip, Akr7a5, Plxnb2,
Acly, Nat8f1, Coa5, Mgmt, Rpf2, Prkcsh, Zcchc2, Tmem120b, Casp3, Adgrl3, Fkbp10, Nt5dc1, Dnaaf8, Hus1, Klhl17, Pef1, Dnajc19, Caml, Ncaph, Agl, Hbegf, Smndc1, 2610318N02Rik, Ankrd52, Lix1l,
Kif4, Cbx7, Mast3, Crnkl1, Dhx40, Srsf11, Cd2bp2, Khdrbs3, Trappc1, Olfml3, Retreg2, Sord, Zfp174, Atp5me, Fndc4, Anks6, Dap, Bcl3, Rbm42, Nhs, Melk, Slc20a2, Gas5, Azin2, Lamtor1,
Psmg1, Fam161b, Rnf41, Bet1, Chchd1, Supt5, Hspa8, Capn7, Ahsa2, Hint3, A130010J15Rik, Aig1, Clpx, Zfp182, Ttc21a, Gtf3c3, Dgcr8, Fam171b, Gins4, Sec22b, Rnf181, B330016D10Rik, Sema5a, Glrb, Usp39,
Ttc5, Ppig, Snrpd2, Nek3, Hspa1b, Lrp12, Pinx1, 2810408M09RIK, Tusc2, Pomk, Mccc2, Wapl, Rps27l, Zfp11, Farp2, Chlsn, Ptcd1, Poc1b, Bbs7, Cped1, Rps28, Gpr107, Lratd1, Nsmce2, Ube2h,
Gprasp3, Mgst3, Apex1, Tmem184b, Ifitm3, Maoa, Impact, Pitpna, Ehmt2, Spata6l, Polr3a, H4c8, Zfhx4, Dpm2, Btd, Crtc3, Orc5, Wls, Mrpl20, Zfp523, Snx29, Gtf2h3, Pitpnc1, H4c9, Psmb2,
Mis18a, Fbxo10, Hsf4, Wdr45b, Smpd1, Abhd6, Ggcx, Trmt6, Nhlrc3, Bcl10, Arfgap3, Lig4, Dnajb12, Slc25a32, Plekhm1, Ppp1r21, Sp4, Rnf123, Rnf141, Zfp36, Tube1, Prelid3b, Bok, Hmgxb3, Pdzd7, 1700101I11Rik,
Isyna1, Sack1e, Ppp1r16a, Spdyaos, Pon3, Nckipsd, Arv1, Bcar1, Pdss2, Trappc13, Sfrp4, Eif1b, Zfp65, Xpot, Tmem231, Zfpl1, Arf2, Snord68, Uqcc2, Ddx18, Hspa14, Mmgt1, Ppp4r1, Commd2, Ddx55,
Ppid, Zfp354b, Gm527, Kifap3, G2e3, Mybl2, Eda2r, Cdk7, Helq, Micos13, Ccdc57, Cd274, Tpgs2, Slc29a3, Gnb2, Cpeb3, Ttc4, Usf3, Sgsh, Fnbp1, Evi2a, Xist, Dock11, Nek1, Clcn3,
Tnfaip1, Lztr1, Ppp1r3f, Ttl, Pabpn1, Thrap3, Srp14, Gemin4, Prim1, Morf4l1, Ubxn8, Arhgap23, Metap1d, Dpy19l1, Atp6v0a1, Diaph1, Ints7, Wnt9a, Ppil4, Dhx8, Golt1b, Msl3, Taf13, Phpt1, Dbn1,
Paics, Slc16a2, Bbip1, Traf2, Glt8d2, Epop, Dnajb14, Ndufc1, Snhg9, Nudt22, Fdps, Bahd1, Vac14, Zfp438, Cstf3, Cbx4, Tubb6, Afmid, Tspan15, Prps2, 4933430H16Rik, Ylpm1, Mphosph6, F3, Egr2,
Mbd1, Pcm1, Dph1, Usp18, Mrnip, Atad5, Gtf2h4, Cox10, Cdk10, Acad8, Myo6, Cox18, Gpm6b, Aldh3b1, Ndufv3, Mak16, 1700084E18Rik, Casc3, Tbcd, Sh3rf1, Gemin8, Parp1, Rras, Csnk1g3, 4933406I18Rik, Osbp,
Tspan31, Ift74, Plekhm2, Timm17a, Mtf2, H2bc22, Cabyr, Mrpl34, Cox8b, Alg11, Txnrd2, Nadsyn1, Stat2, Ptch1, D17H6S53E, Sumf2, Ppm1l, C920021L13Rik, Rdh11, Cdk5r1, Hscb, Slc11a2, Sephs1, Ppfibp1, Prpf38a,
Ints10, Mob2, Fam149b, Pwp2, Evi2b, Dctn3, 1110006O24Rik, Mir33, Ckap2, Phf1, Vwa1, Lyrm2, Pramel12, Fbln2, Pfas, Tent4b, Pla2g15, Ndufaf8, Nsdhl, Wdr73, AA465934, Slc17a9, Epha4, Arnt, Snord65,
Tdrkh, Osgepl1, Epb41l2, Pls3, Stt3b, Selenoi, Fam3c, Srsf2, 4921531C22Rik, Furin, Glod4, Ank, Ppard, Pygb, Tbc1d22a, Apmap, Bcap29, Tpd52l1, Col6a1, Arl14ep, Zfp606, Ldah, Zhx1, Als2, Timmdc1,
Rps27, Heca, Mical2, Irx5, Kat6b, Ptbp2, Plat, Ubr3, Tomm20, Tspyl2, Zbtb41, Rpl28, Zfp866, Zfp110, Col4a5, Helz2, Kctd6, Bpnt1, Mettl4, Twf1, Tgfbr1, Osr2, Tnks2, Enc1, Plxna2,
Smim24, Ndufaf1, Ccne1, Faim, Zfp518a, Mcm2, Dnajc21, Mir5114, Supt16, Itga7, Cdc25c, Cwf19l2, Nln, Lhfpl2, Rnaseh2a, Pdcl3, Whr1, Ercc6l2, Lipg, Tank, Wrn, Zfp810, Nopchap1, Mcts1, Wdr91,
Egr3, Per2, Cox7a1, Zfp169, Cox19, Ssr3, Lrp5, Sulf1, Mrpl50, Zmiz2, Mt2, Pcdh17, Hspb2, Macf1, Tent5b, Atp23, U2af1, Mphosph8, H2ax, Ranbp6, Bbs12, Synm, Zfp280c, Tcea3, Zfp799,
Tmem131, Pkig, Pkn2, Dvl2, Fahd2a, Serp2, 2610524H06Rik, 1500015A07Rik, Bbs5, Ccno, Ccdc51, Immp2l, Eya3, Sync, Vamp3, Fbxl9, Timm8b, Isl2, Tspan32, Agap1, Rasl11b, Prr7, Zscan12, Samtor, Ergic1,
Lrig1, Ric1, Akap8, Ppp2r2d, Fn3krp, Zfp444, Fgfr4, Sirt4, Lrrc1, Ndufa2, Bdkrb2, Sowahc, H1f4, 2210409D07Rik, Ccdc88a, Gatd3a, Smc2os, Arl6ip1, Mrps5, Smim30, Slc4a11, Pan2
